Disease: Milroy Disease
Species: Homo sapiens
Database: DisGeNET, all sources
UMLS: C1704423
Class: Disease or Syndrome

Score 0.3 or more (5):
- FLT4 (fms related receptor tyrosine kinase 4)
- CELSR1 (cadherin EGF LAG seven-pass G-type receptor 1)
- VEGFC (vascular endothelial growth factor C)
- GATA2 (GATA binding protein 2)
- GJC2 (gap junction protein gamma 2)

Score below 0.1, mostly text-mined (47):
- FOXC2 (forkhead box C2)
- VEGFA (vascular endothelial growth factor A)
- TP53 (tumor protein p53)
- B2M (beta-2-microglobulin)
- CD40 (CD40 molecule)
- CDKN2A (cyclin dependent kinase inhibitor 2A)
- VEGFD (vascular endothelial growth factor D)
- IGH (immunoglobulin heavy locus)
- MYC (MYC proto-oncogene, bHLH transcription factor)
- SOX18 (SRY-box transcription factor 18)
- H3P10 (H3 histone pseudogene 10)
- AKT1 (AKT serine/threonine kinase 1)
- AKR1B1 (aldo-keto reductase family 1 member B)
- APOE (apolipoprotein E)
- FAS (Fas cell surface death receptor)
- CCND1 (cyclin D1)
- BCR (BCR activator of RhoGEF and GTPase)
- BRAF (B-Raf proto-oncogene, serine/threonine kinase)
- CD27 (CD27 molecule)
- CKS1B (CDC28 protein kinase regulatory subunit 1B)
- CRP (C-reactive protein)
- FDXR (ferredoxin reductase)
- FGFR3 (fibroblast growth factor receptor 3)
- GJA1 (gap junction protein alpha 1)
- GNA12 (G protein subunit alpha 12)
- GRN (granulin precursor)
- IL6 (interleukin 6)
- IL6R (interleukin 6 receptor)
- KIF11 (kinesin family member 11)
- LIM2 (lens intrinsic membrane protein 2)
- MDM2 (MDM2 proto-oncogene)
- NCAM1 (neural cell adhesion molecule 1)
- NTRK1 (neurotrophic receptor tyrosine kinase 1)
- ABCB1 (ATP binding cassette subfamily B member 1)
- RELN (reelin)
- PTEN (phosphatase and tensin homolog)
- RB1 (RB transcriptional corepressor 1)
- SFRP1 (secreted frizzled related protein 1)
- SFRP5 (secreted frizzled related protein 5)
- PIEZO1 (piezo type mechanosensitive ion channel component 1 (Er blood group))
- MAFB (MAF bZIP transcription factor B)
- LYVE1 (lymphatic vessel endothelial hyaluronan receptor 1)
- CNTRL (centriolin)
- CDC42EP1 (CDC42 effector protein 1)
- RASSF1 (Ras association domain family member 1)
- SMUG1 (single-strand-selective monofunctional uracil-DNA glycosylase 1)
- PERCC1 (proline and glutamate rich with coiled coil 1)
